Set: H3K56ac_H9 (part 1 of 2)
Species: Homo sapiens
Database: Harmonizome dataset Roadmap Epigenomics Histone Modification Site Profiles
Set type: histone modification site profile
Association: gene-histone modification site profile associations by modification of histone near gene in cell or tissue
Measurement: histone DNA-binding by ChIP-seq

Genes (3076):
MYH10, NOL8, CCDC142, LOC339529, ESD, SNORD15A, PAFAH1B2, S1PR2, UBAP2, AP2A2, NFE2L1, RBMXL1, MRPS31, MEF2B, HADHA, GGT7, PIGP, HSD17B12, BMP2K, INTU, ZFC3H1, SEC11A, HCG25, CDK2AP2, ST20,
ERP44, MFAP1, ATP6V0D1, MSL2, MYO9A, FABP5, UBQLN1, DCLRE1A, HNRNPK, KBTBD2, ZNF133, NUP153, SNORD57, INTS7, WFIKKN1, MTREX, TLX2, FBN3, ZNF653, RINT1, MAN2C1, RARS2, ARL4C, ENDOG, TRAF7,
ZNF292, TMEM248, ZNF165, CCT6A, PDCD2, RPL10A, NGEF, MARS1, SENP6, GALNT3, PLK1, DNAJC3, TRIL, PSTK, SEC62, RPN2, SOD2, NDC80, FTH1, UBE2K, TMEM43, RBM5, SHOC2, SELENOF, GABPA,
SKA3, IL16, RAD52, PRLHR, ULK4, LOC151484, SDF4, HK3, DYNC1I2, KCNMB1, CYP24A1, GLG1, TMX1, ZNF460, STMP1, MRPS21, ICAM3, RUSC2, MTFR1L, MRPL11, MTURN, MSX2P1, ITSN1, BLTP3B, PCYT1A,
ZNF143, ATP6V1F, EHD2, PANK1, LOC100506178, P2RX5, RANBP1, BOD1L1, AZI2, BRAF, TEX44, CLDN1, PNISR, AP5M1, LEKR1, STRIP1, PPIA, B3GALNT2, ABCE1, HBP1, ATP6V0A4, PHF14, IST1, PPP1CB, DHCR7,
RCHY1, LOC100288842, PMS2P4, SERBP1, WAC, KIAA0930, LOC728752, ZNF511, TDRKH, PTCD2, NKTR, TRPC5, COL2A1, NSRP1, DESI1, LINC01558, PHLDA1, SLC7A4, RNF13, RNFT2, HS3ST2, H2BC15, SLC38A9, KLHL27, INO80,
HDAC6, E2F3, RPL21, RPL35, GIN1, TPM4, NARF, NT5DC2, SNORD44, CREBZF, ANKRD12, AFF4, ZNF76, NADK2, ILRUN, NAA15, TPX2, MIX23, H4C12, ARHGAP26, AKIRIN2, UTP4, TMSB4X, EMC3, UBL7,
LOC100507564, FHIP1A, RAD1, NUF2, SSR3, RABL3, ZNF267, TMEM161B, SRXN1, ZCCHC17, GPR137B, SMIM19, PIK3C3, PIH1D2, CAND1, ACTR5, MTIF3, COG2, UGP2, SPNS1, HYCC2, SENP2, NSMCE1, LOC284933, GUCD1,
C5orf34, C9orf78, CNOT9, BMS1, ABCD3, SH3GLB1, GGA3, PFDN4, ARSD, RCN2, CNN1, UHRF2, CYB5R5, CEP72, PDCD10, ZNF774, LOC100507634, H4C11, SMC5, AIRIM, RTL4, COX16, CAV2, ACP2, ZCRB1,
HAT1, USP53, LOC100506688, TAF1D, ZNF136, TAF11, USH1G, FES, CCDC51, MGC72080, YWHAQ, DAP3, AFG1L, GALNT8, OXLD1, DZANK1, DNAJC8, SUSD1, LRSAM1, BRCA1, TTYH2, G3BP2, INMT-MINDY4, CLDN4, IRAK4,
MIR2276, RRAGA, FAM135A, SRSF6, MYL12A, SRSF10, FBXO5, PRMT7, NDC1, TNPO3, PEX39, PWP1, MRPL54, MARCKS, SEC13, SRSF11, ACOT13, PJA2, MIR4417, TXNDC12, HYKK, MIR431, HSD17B14, CPSF7, PUS7,
HPSE, SEC24A, PDSS2, FUBP1, H2AZ2, COPB1, ERCC6, KRI1, MRPL17, LIG1, KARS1, IPO7, BLOC1S2, CTRL, ODR4, NCBP2, CTSB, NUDCD2, LOC100133315, DENND6A, B3GALT6, SNORD32A, THAP2, KRR1, EED,
SETDB2, POLR3F, CCT5, NDUFA11, TLE4, SLC33A1, CILP, SNORD58C, ZRANB3, SRP54, ALG2, HMCES, MIR4663, COX11, USPL1, KHDRBS2, DNAJC17, COMMD10, PROM2, FUCA2, TBL1XR1, CD9, SAFB2, GBX1, MTMR7,
TRPC1, SPATA2, LBX1, CXCR4, AIG1, BICD2, NID1, DCTN1, ATP2B4, SNRPD2, FANCD2, GTF3A, KIAA1191, MIR4690, TROAP, JPH4, TK2, USP24, RAB11FIP5, MIR4284, BBIP1, UBE4B, ZUP1, CTDSPL2, PPP3CA,
PSME4, LRRTM1, MIR936, PRDX6, TDP2, PLS1, EIF4G2, EXOC5, FLJ37035, CEP192, SNORD139, CCDC8, NEDD8-MDP1, NID2, KNL1, TMF1, GPKOW, CDA, ERP29, THADA, GJC3, METTL25, TTI1, PFKFB2, SPCS1,
IDI1, RNF150, ACAP2, PSMD13, HMGA2, TRIM37, AP3S1, UPP1, PAPSS1, ZFAS1, GLT8D1, CASP8AP2, SCO2, BSND, CBX5, LGR5, ANP32E, DYRK1A, VPS35L, WEE1, NRF1, DCHS1, PRDM10-DT, HS3ST1, RIC3,
PINK1, NTAN1, ILF3, KIAA1328, SNPH, ZNF846, ZBTB47, LOC729970, BSN-DT, ADAM15, CCT3, TSHZ2, MAGEF1, SUPT6H, DESI2, PTPDC1, P4HA3, MT1L, INAFM1, DGKE, SREBF2, DHX29, ZNF566, PKP2, ARSK,
C4orf46, TRAPPC8, PITPNB, ABT1, TMPPE, SUMO1, ZNF486, TIFA, SYDE2, SLMAP, CASP9, CHN2, MED21, NPY4R, RAB30, MIR3155B, TEX55, UNC5CL, PMF1-BGLAP, LDAH, RPL30, RYR3, VTI1A, PPIL4, RAF1,
COX20, TMEM31, ADAT2, ASAP3, CCNB2, LENG1, LRRC4, FAM219A, CCDC159, MIR3127, JPH2, LACC1, WSB1, OSBPL8, MIR933, SNORA38, NEDD8, FIGN, MASTL, NKX2-8, APPBP2, LOC100128714, CCNT1, NDUFS4, ODAD3,
MIR4683, MRPL47, VPS13B, RBM4, C14orf119, RTRAF, TIAL1, CRYZL1, ARL6IP6, CHMP5, RPL35A, CZIB, DDAH1, RAB35, ZDHHC5, HPS4, HELT, MFSD11, PRPF39, FBXW4, DBF4B, VWDE, LRRC40, MRPL3, GPR12,
C12orf60, OSTCP1, RDH10, CCNJ, LIN52, TGFB3, MORF4L1, MIR636, RAD50, ETV3, DCTN4, MIR302B, RPL36AL, EIF3H, ZBTB35, BAG1, SMARCC1, PDE12, LOC375196, APEH, PALS1, ZBED5, LACTB, TTLL1, ARGLU1,
SUMO3, CNN3, OGDH, LY6S-AS1, UBR4, ZSCAN12, MORN1, ASAH2B, RIPK2, MAP7D1, FNBP4, ASF1A, CLIC3, DSE, BMPR2, MAP1B, YTHDF2, NHLRC2, ISG20, FRMD4A, THAP12, ZNF680, PPIB, SLC2A8, RANBP3,
TRHDE, PCF11, COX7A2, C11orf24, SNORD2, RNF121, SNX13, PDE3B, GART, WDR48, AP1AR, MIR1324, NEMF, PREP, SLC25A21, ZNHIT6, PRIM2, TMEM168, SNORD54, ERGIC2, POFUT4, ING4, MAF1, NPLOC4, UQCR10,
PEX13, FRG1BP, ATE1, RAB11FIP1, NOL11, RTN3, RGS7BP, ABHD15, C7orf33, UPF3A, DRG2, ZNF641, ILK, DNAAF10, SNX18, ALPL, HOMEZ, ZC3H15, ZKSCAN1, TMEM278, SSC4D, UBE2B, HARBI1, SLX4IP, LOC100287944,
PLAA, MIEF1, ZNF814, MRPL58, RPL37A, SEH1L, H2AC11, ECE2, PHAX, WBP1, SRD5A1, CAB39L, SCFD1, TRIM11, THOC5, COPE, COG4, RSPH1, FUCA1, MRGPRE, SLC25A32, FAF2, HNRNPR, TMEM123, RAB40B,
ZSCAN32, NDUFB3, GABPB2, MIR133A2, LOC441455, MLH1, RPUSD4, LOC100507194, PTPN1, EIF2B5, C22orf39, ZNF426, HNRNPA0, ERBB2, MRPL35, PSMB4, ANAPC10, KCTD13, XG, QSOX1, TTK, PERP, LINC00229, HNRNPD, RPS3A,
PTCD3, ZNF546, ZNF274, AAK1, TTC8, PHIP, LINC01599, ARFIP1, PGP, AUNIP, PUM1, ZNF561, ACSS2, HSPA8, WWC2, EXO1, GPX7, RCOR3, RPL22L1, CLTC, MED9, SLC29A1, FLVCR1-DT, MRPL36, FBXL9P,
UTP15, DNAI4, PSMB2, NBR1, SSBP1, HECTD2, ANXA11, TRMT61B, FGFR1OP2, RFFL, AKAP6, SPAG8, TNFAIP3, CHSY3, TRMT10C, TNFRSF4, SYF2, GPR3, KMT5A, CPLANE1, LAMTOR5, WSB2, ERH, MIR1257, KDM5C,
DNM3, LOC100131564, CDK5RAP2, PHC3, CENPO, ZNF638, PPP4R2, PRNP, ZNF470, PKIG, MTAP, HAGH, FAM50B, ZNF689, MIR4672, DGLUCY, CSTF1, C21orf91, H3C1, CNOT4, KLHL3, ADRB2, LOC285593, CIMIP4, CMSS1,
ST8SIA1, RIPOR2, RASGEF1B, PTPRCAP, CDC37, MYH7, ROBO4, SNORD116-5, LUC7L2, PRPF38B, RBM33, MRPL20, LOC100129027, ARPC5, LSAMP, ETFDH, HOXC13, CTPS2, OSER1, GBA1LP, LINC03103, ADAR, PDHX, RCBTB2, ZMAT5,
NDUFAF7, ZNF691, TSPYL1, NT5C2, KLK14, ZNF254, CDK13, LPCAT4, L3HYPDH, HMBOX1, GOT2, REXO2, TXLNG, RSL1D1, SNORD37, NLE1, ESRP1, VDR, ARHGAP5-AS1, ORMDL2, CBLL1, CNPY4, PEMT, NIP7, CCR1,
LARS1, ANAPC16, ITGB3BP, SPACA6, MGAT1, PRDX5, FDFT1, CHTF8, ARHGEF12, SIRAL1, ATP6V1A, SCLY, CECR3, SLFN13, IBTK, MATCAP2, TRPM2, KDM5A, RAB6B, TINF2, USO1, ABCA15P, SSNA1, SNRPF, AQP6,
SLF1, SRRD, EZH1, MTRF1L, PFKM, ATXN2L, SOX11, IDH3B, DYDC1, NUP214, LRRN1, KSR2, FBXO17, MRPL16, LOC148413, MC5R, TYW3, STAT1, BUD31, WDR26, SNORD56, ANKHD1, NUP93, PTPN4, SLC22A4,
MBLAC2, DEFB1, MIR4707, PARP16, TBC1D14, PQBP1, RMI1, THOC1, RNF208, CCNH, SPATS2L, SNORA52, DUS3L, CPXM1, ZNF592, EEF1A1, YWHAE, MIR365A, STAT6, CHRNA2, CCDC66, CALCB, PPM1L, TERF2IP, STK11IP,
SRP72, CDC27, SFR1, GNG2, XPO4, CRMA, GNAI3, ICAM5, POLR3C, SNHG9, DTL, EOGT, PEX26, MTIF2, TRA2A, RBSN, RECQL, TRH, MX2, ERICH6, COMMD2, ZNF3, MOB1B, CEP290, ADSL,
MDM4, H2BC11, FAM184B, TXLNA, WDFY3-AS2, ZNF148, DIP2B, PDE7A, B2M, ELMOD1, ZC3H11A, TM9SF4, MAGEA1, CNOT8, CCT6B, CNOT6L, MEX3B, IKZF4, KMT5C, ZNF71, OVCA2, PCLO, PDXK, SNORD124, EPC1,
ICE2, PAXX, H2AC15, CCP110, COA6, KAZN, RELCH, KIF24, AFF1, WDR73, SPSB3, LUC7L3, TLE6, ARMC8, YARS1, MIR100HG, RMST, HMGB2, SYT12, DNAJC27, USP32, RPL24, MYD88, ZNF79, GIGYF1,
TMPRSS13, PDE9A, SAFB, DCUN1D1, ELAPOR1, ASIC2, MIR1205, FAM234A, WDR77, SLC30A10, MARCHF3, H2BC12, GPATCH2, FAM131C, TRIM59, ITGB1BP1, GUF1, KLK8, DMAP1, SCARNA11, ACVR2A, MIS12, MRPL15, RAD21-AS1, LOC100289361,
EMSY, ADAM30, ATP5MG, SPRING1, ECI1, SLC38A6, NDUFB4, PAGR1, NBR2, FIBP, LINC00460, ABCC10, SNORD75, CSTF3, NUSAP1, DANCR, FBXO22, CEACAM8, MICOS13, CSTF2T, PCIF1, ZNF622, HOXC10, EFCAB7, SFXN3,
GUSB, ELAPOR2, PMS1, CLN5, ETNK1, ELAVL2, CFAP43, RSRC2, RGS5, LIN28B, CWC27, GRP, SLC35F5, TNFRSF10D, HEATR5B, RPL12, ZNF793, TM2D2, DXO, THAP6, MIR4429, ABCC8, VPS26A, MIR138-1, SNORD83B,
LRRC8C, MIP, DCAF8, NODAL, MAP2K1, CEPT1, SLC12A8, TPM1, LIN7C, NELL1, ENSA, SIGLEC15, SEC24C, SLBP, CEP63, MED17, KCTD9, NAA50, CAMSAP2, PRDM10, SSTR2, NUCKS1, CDC45, OTUD6B, MIF,
NFYA, STAG1, NALF1, CLIC4, NCOA2, ZBTB34, HSD11B1L, GRIN2C, DCP1A, UBE2G2, TCTA, ZKSCAN7, UBE2W, RILPL2, EBAG9, KLHDC2, CEMIP2, PIGW, DNAJB8, PHF20, LRRC8C-DT, KLHDC3, PLEKHG3, ENO1-AS1, HSPA9,
FBXL5, AMZ2, HERPUD1, SNHG7, SREK1, KTN1, FUT9, SERP1, PLA2G6, HCK, TTC12, SF3B1, MRPL13, MRPS33, DPH3, CCDC28A, NDUFAF5, CD2AP, UQCC6, MPI, PRRC1, NSA2, ZNF710, TMEM97, EGR3,
PDZD8, LOC100129935, PKIA, PCSK1, ST20-MTHFS, BTF3, TMEM87B, HIF1A, PGRMC1, PSME3, SLITRK5, SLTM, VPS33A, TMEM259, NDUFV2, ENOPH1, PCNT, AIFM1, MRPS12, CREB3L1, PTPN14, EPHA10, HECTD1, MIR4513, ZBTB4,
SLC16A5, XGY2, RELA, FMN1, EIF3L, CCAR2, RPS6KB2, YY1AP1, ATP5F1C, ATG3, DENND4A, WDR5B, PPP1R13L, ZNF808, IMMP2L, SYN3, DHX35, B4GALT5, TRAPPC4, ALKAL1, EDRF1, QSER1, SLC22A13, TMEM216, DLK2,
NECAP2, TYW2, SUMF1, NAA40, LPXN, JPH1, FZD2, GNL3L, MAPRE1, PITPNM2, CHM, DECR1, CRK, HOTAIR, XPNPEP3, SLC11A2, RMP64, SERINC5, H1-4, WBP11, SRSF7, ISLR2, MIR487A, PARK7, TTC28-AS1,
GFOD1, NEUROG3, TTC32, RPTOR, SS18, ACTL6A, CYP4V2, ZNF830, NCAPG, ERLIN2, LOC100288911, HEBP2, SDCBP2, MTA2, RAD54L, INPP5F, HYI, METTL18, MAN2B1, PEX1, ZZZ3, DLEU7, MIR486-1, MIS18BP1, SNORD46,
KYAT3, LINC00265, CAST, CDC42BPA, S100A3, KIAA0825, OR1M1, KNCN, MIAT, MIR1238, GTF2F2, PKNOX1, S100A1, SNORD36B, SH3TC1, TMEM205, FGF8, HDAC11, USP20, DYDC2, MAPRE3, LNPEP, CDC50A, CHD9, BRF2,
CRY1, CCNT2, APIP, LINC02872, SLC35H1, C11orf52, HNRNPH2, MPC2, MS4A3, UBE2C, PHF12, F12, TNFRSF18, ARMC5, NCR3LG1, SUCO, RPS6, EFCAB6, CCDC80, ATAD5, GYG2, DMKN, DLX3, AURKA, DDC,
NAT10, PDCD4, UFD1, ZNF317, COP1, TELO2, SELENOV, COG5, EPHA3, PIGV, AMER2, ZBTB20, TSPAN15, PPM1D, GSTO1, TRMT5, SNORD104, ICE1, XPNPEP1, TMEM238, LENG9, GIMAP8, ADSS1, CAMLG, CA5BP1,
HACD2, PPOX, NHS, SCYL3, CCDC59, ACY1, SIX6, TAF6L, DRC8, NAA30, EAPP, ZDHHC3, ESF1, ULBP1, DMTF1, SNHG5, ABRACL, TBC1D2, EPS8L1, ARK2N, C20orf96, SELENOI, TEN1, HNRNPUL2-BSCL2, CCND3,
CD6, MANEAL, NOSIP, RRP36, FMC1, AGPAT5, ENO1, TMEM35A, PLPP2, GNA13, AIDA, LOC100133286, HSPE1, RARRES2, MTMR14, CGGBP1, RAET1G, SLC26A6, JUN, SPATS2, LOC100506023, BICD1, GALR3, U2AF2, NKAPD1,
LRPAP1, MIR496, PRCP, SLC50A1, CISD2, STARD4, MRPS24, UFSP2, MAPK1IP1L, SAMTOR, DISC1, IRF3, H4C8, RIOK3, NAT9, PLS3, SUCLA2, TNIK, ACSBG1, SEPTIN11, H2AC14, OVCH1, ARL4A, GRK1, INTS9,
RNF115, DNAJC22, CYCS, LOC100506384, MCCC2, EIF3D, GJB7, ST7L, RPS13, POFUT3, NDUFV1, CAPG, MIR760, INTS2, PIP4K2B, NUCLEOLIN, KLHL29, PMF1, GFM2, TSPAN1, ADPRS, PRCC, TARS1, PPID, CFDP1,
WWTR1-AS1, ADAMTS19, EIF4E2, ZNF141, TMA16, U2SURP, EFCAB13, MIR4269, NPC1, PHF10, KCNK5, ZBED3, TTC1, DNPH1, LOC284837, NCCRP1, CD109, NFE2, ACAA1, MRE11, COPS5, CFL1P1, MRPL1, PDK3, ST8SIA2,
ZNF613, DCP1B, B9D2, RB1CC1, PGM2L1, RFX1, MOV10, COLGALT1, GTF2B, DZIP3, WIPF2, MTNAP1, DDX6, CDIN1, ACBD5, C2CD3, USP15, HIGD1A, NEK7, ZNF345, RPF2, RPRD2, SCARNA21, TMEM59, GEMIN7,
BROX, FNDC1, UROS, ZGRF1, TTC3, PXDC1, DNAH5, TMEM128, TLE1, ATP6V1G2, RTTN, CENATAC, AKIRIN1, KHDC4, LRRC1, GTF2A1, C3orf38, BDNF-AS, CEP164, SRRM2, EPDR1, APOC4-APOC2, CACNA2D1, KATNB1, NDRG1,
ZBTB16, CEP57, MAD2L1, UQCRC1, CIMIP6, RAP2A, SYTL2, CTDSPL, NKG7, SNRPE, PLA2G3, ADH5, RASSF10, TMPO, DKC1, ALK, EIF2S3, AASDHPPT, NXF1, STAM, C11ORF48, GRID2, ZNF724, EIF2A, RSF1,
KIN, GALNTL6, SCAF11, FITM1, GBA2, ANKHD1-EIF4EBP3, MGAT5B, DPH6, PIGF, GMPR2, IMPA2, FFAR2, TPP2, PRPSAP1, CD99P1, RSRP1, GOT1, PTAFR, NIPSNAP2, WNT11, SH2B1, CEP250, FLJ36000, TIMCC, SNORA68,
ACVR1B, SERINC1, TMEM167A, PDGFRB, GPN3, PTPRZ1, MRPS18C, LINC00526, NCLN, GLMN, MIR647, ESR2, TRIM44, RPL21P28, BRIX1, MRPS27, GPHN, CCT6A2P, OPA1, TGFB2, NTF3, PCNX4, DUS2, MPLKIP, ATG14,
EIF4G3, TMCO1, FKBP9, ANKFY1, TMEM235, CDKL2, THSD1P1, OSTC, ANKRD49, CDH3, DYNLRB1, CDK5RAP1, GABPB1-IT1, LMOD1, GANC, MRPL10, COX5B, PRKDC, IGFBP6, TMED1, LIPG, MIR1282, DHX8, EIF3A, KPNA5,
PCNA-AS1, EPC2, CAAP1, TP53, DCAF6, DACT3, ZNF184, RNPEP, LOC644656, ANXA4, MIR4741, MTMR10, SRCAP, XPO1, PSAP, TTC27, OXSR1, CHMP2B, PTPN23, SRM, ZNF140, LRRC23, NHLRC1, HSPA14, CCDC174
